Golgi to plasma membrane transport
Candida tropicalis MYA-3404, Gene Ontology annotations

The directed movement of substances from the Golgi to the plasma membrane in transport vesicles that move from the trans-Golgi network to the plasma membrane. Golgi to plasma membrane transport precedes exocytosis.

Identifier: GO:0006893
Synonyms: Golgi to plasma membrane vesicle-mediated transport
Parent terms: is a post-Golgi vesicle-mediated transport; is a vesicle-mediated transport to the plasma membrane
Child terms with annotated genes: Golgi to plasma membrane protein transport (2)
Aspect: biological process
Evidence codes: IEA electronic annotation

Genes annotated directly (1):
- SEC4 (Rab family GTPase): acts upstream of or within, IEA

Further genes annotated to more specific terms (2):
PIKA SEC18
